Gene set: mantle zone of r10Lim
Species: Mus musculus (genes given as human orthologs)
Database: Harmonizome dataset Allen Brain Atlas Adult Mouse Brain Tissue Gene Expression Profiles
Set type: tissue
Association: gene-tissue associations by differential expression of gene across tissues
Measurement: gene expression by in situ hybridization

High expression (643):
PAQR3, RARRES1, LZIC, LOC101928991, VPS41, FAIM, YWHAZ, CYB561A3, CTH, PINX1, HES2, CBY2, HOXC6, NKIRAS2, SLC35H1, GYG1, USP5, CSNK1D, C1orf53, SLC5A1, SLC18A3, MYB, MRPL19, ENY2, AGBL1,
TPRKB, CPT1A, PMS2, A4GALT, ATP9B, MTOR, LY75, CYBC1, SLC4A8, HOXB6, SLC12A8, PLAA, F11, SYNC, TBC1D5, AZIN2, MIMS1, COQ3, NAA10, PCDHB2, SRPRB, CENPP, CEP290, KXD1, TAS2R4,
ZNF24, SKP2, HDAC2, HSPB1, TFRC, METRNL, DENR, GGN, FGF20, LAYN, LOC100132146, MRPL39, TAS1R3, RNF20, SCARB1, DYNLT2B, IFT54, PYGO2, METTL26, CDC42BPB, ELAC2, ANKRD35, CYP26B1, CRLF2, VDAC3,
MTBP, VIT, VSX2, BBC3, HMGCLL1, MTHFD2, ANXA2, SLX4, SPDL1, IRF9, ADGRF1, GMFB, GABRA2, ZNF511, BRDT, STAT3, COPS5, LGALS1, CD46, DEPDC7, HYPK, PBRM1, NLRP3, CDC5L, STIL,
TRIM16, GLT1D1, COLGALT2, EIF5, DDX49, CAPN3, ASB11, ZNF502, PTF1A, CCDC178, TMEM43, MPP1, NOX3, ACLY, F7, KRT32, SZT2, ATP2C2, IRAK4, KCNIP1, CALCB, AAAS, DENND3, MYOM2, DHDDS,
CDKN2D, IHO1, TOR1AIP1, MAP4K5, SLC12A7, TUBB1, ILRUN, MOS, UBXN11, ITGB1, KCNJ14, NUDT15, ZBTB35, PKNOX1, B4GALNT3, UBXN7, C5AR1, HLX, CRADD, GALNT15, LRRC34, PTPRT, SLC5A7, CNDP1, POGLUT1,
PRUNE2, BCL7B, ZNF438, CDCA4, TAT, PPEF1, CCDC47, SPRR1A, UROS, PTPN18, CFAP157, CXCL3, MSN, IL17F, KLC2, ASB6, TAF13, CDKN2B, RGS19, E2F6, PFKFB3, ACSL5, MGAT4A, C2CD2, PHKG1,
PCSK7, BRICD5, SLCO6A1, PAM16, DENND5A, ITPR3, GATA2, GPX5, YWHAH, UTS2B, FOXI1, UIMC1, SEMA4C, UTP14A, BMPR1B, DDIT4, IL15RA, EFNA3, GATAD1, FKTN, HMGA1, DNAJB7, RERE, HSPB6, TGM4,
XKR9, FEZ1, UNC93A, GFUS, AAMDC, ASPN, FBXO42, LRRC8E, PPIP5K2, HSCB, SERPINA3, TSC22D4, NRF1, PLK1, MPZ, NME2, LRIF1, CRISPLD2, PRSS56, BMPER, OSTC, ESF1, CLHC1, NFAM1, TMEM114,
SH2D4A, ZFX, RARA, KRT35, WASHC1, HOXA3, CAMSAP3, SPATC1L, TRAPPC3, TAPBP, KARS1, CEP57, WDR89, CLYBL, KLC4, ADAMTSL2, PPP2R5E, HS1BP3, TYR, ERAS, BEAN1, ATG4B, FECH, LEPROTL1, CLU,
DOK4, AIF1, PPIL1, TCEANC2, ABCC2, FIMP1, GPATCH2L, WNT1, EIF1B, PCMTD1, KDM5D, KLHDC2, FOXD3, PGD, LGALS8, ZNF251, TTLL6, SERINC1, DNAI3, ADCY10, HARS1, FAM170B, MED18, FAM168B, TRAF3,
C10orf88, AIFM2, MAGEA11, LETMD1, SACK1E, FBXO27, MMAA, CDS2, PHOX2B, PRLHR, OSGEPL1, LCN10, SLC6A15, SNAP91, COPS3, SH2D1B, TMT1A, NDRG2, FUT4, PIRT, HDGF, PIGT, SNURF, PRRX2, IL21,
OTOG, PEX11B, MAP4K4, SNPH, MMP27, RHOV, BTBD1, HADHA, SLC35A5, IFT46, WEE2, CAPNS1, CENPI, SLC38A2, LRRIQ4, WNT2B, CMPK2, NFE2L2, RASEF, HAO1, DENND2C, DTNBP1, AQP9, G0S2, CCDC13,
SIGLEC9, BRD8, RPS19BP1, VSNL1, DRC7, APLNR, AARS1, RPS28, RND1, MLXIPL, IDH1, CNR2, DOP1B, KBTBD3, STK38L, PDLIM2, DFFA, MAP2K2, ATG14, AHNAK2, IZUMO1R, TMC4, SMIM1, PDCD11, EIF3D,
SMIM20, COP1, GPSM3, CIAO1, ABCC8, CFAP298, LRP2, WDR81, LMX1A, ADRM1, OARD1, TXNRD3, CTSW, ING1, MGME1, CBY3, RTL8C, AXDND1, PRSS21, DBH, MCAM, MPP4, LMF1, MARCHF8, LIFR,
GAS1, PIKFYVE, PPP2R1B, TCF19, NUCB1, GGA2, UNCX, OLFM4, VEGFB, PAK2, IDUA, ZC3HAV1L, MIDEAS, TBX10, SMIM23, IMPDH1, SUSD2, SULT4A1, SLC22A15, FNDC4, TBX6, HOXA2, E4F1, CA8, UBFD1,
NFIA, NANOS3, ATP1B4, SEMA3D, TNFSF14, AANAT, FAM170A, DRC10, SYN3, ETV3, NOD2, SNX32, BRAT1, CEP120, ARHGEF1, STAT1, LSP1, PLA2G2D, AKNA, APC2, ANKRD60, METTL24, AGTPBP1, NEK7, METTL14,
LRRC14, GLYR1, STMN3, RIN2, SLC6A16, ZNF648, IL20RA, TULP4, HAUS1, SGO2, ADAMTS20, BPIFA3, CPLANE2, TRAPPC2L, GDI2, NUDT18, KLHL24, RET, PGF, AFF3, SCNN1G, RPAP1, PPHLN1, LEPROT, OR11A1,
HELT, INA, CCDC185, CENPL, PTAFR, HDHD3, PLK3, ATP6V0B, CDK5RAP1, COPA, PAQR9, DPYSL3, DHRS13, PFN1, HIKESHI, MRPS6, MED8, VARS2, MLANA, CRPPA, PKD1L3, H1-8, NCOA4, CARD19, ZNRD2,
BPNT2, AK3, GPER1, PPIA, ARMCX5, TTC39A, MOB4, TAAR2, JAG2, PRDX6, FBRS, PROS1, ASAH2, PSIP1, MOSPD3, GPR155, DIPK1A, RBM3, SLC16A4, TCFL5, OPHN1, WNT10B, H3C8, CEP164, CASP8AP2,
BCAS2, VRTN, SURF1, BMAL2, TFEC, CNTRL, MCTS1, HOXB5, SMARCA2, SFMBT2, CLIC6, MSH6, PDGFA, DMWD, LHX4, SEC61G, MTDH, MATCAP2, NR1I3, NAT10, NFATC2IP, CNIH1, SLC38A12, TMEM62, PAPOLA,
DHX29, CREB3L1, RCL1, NCCRP1, PLBD2, CDA, PTTG1IP, ANKRD33, TYK2, PSMC6, HIF1AN, CLTA, PNPLA6, PANK4, IKBKB, FOLR2, TBX15, IKZF1, NSDHL, RGSL1, TSHB, USP31, LGALS9B, SYNRG, PSMA6,
TSPYL5, ALDH1L1, PCYT1A, BMP5, ABCA7, TBC1D9B, LRRC8C, USP51, SOD1, SLC27A4, ANKRD55, LMAN2, PRELID3A, UBE4B, RPL13A, LSM14B, BACH2, ZNF358, PDPN, IDO1, CYB5R1, TFAP2A, GAL, NPDC1, HOXB4,
MAT1A, VSIG10L, RAB7B, NDUFAF1, PAK4, TGFB1I1, NMU, PDGFD, PRSS42P, CLCN5, NUTF2, GTF2H4, SNX19, TIPRL, STPG3, APOL6, CR1L, FRS3, ETV6, CSNK1G3, CCKAR, IFT70A, SLC2A6, HOXC4, WDR31,
UBXN10, MC4R, OPTN, MRTO4, PTPN9, CFAP69, UBASH3A, HECTD2, RPL7A, FNDC11, TMEM216, CFAP221, MVD, SLC10A4, DTNA, SPATA20, MDGA1, SIT1, WNT16, FAM217A, NDUFS1, ETNK1, SCAND1, DTD1, GREB1L,
SPATA7, GPRIN2, PALB2, PSMD13, SLC7A13, GLB1L3, KBTBD11, WNT8B, MFSD6, TMEM230, TNS2, DNAI7, LRRN4, ALOX12, VPS37B, NPVF, PIGZ, GJA8

Low expression (588):
JPH2 SETX NADSYN1 NDUFAF3 TYROBP CA13 DDB2 C7 TMEM164 SLC6A3 NHLH2 ZFAND6 MESP1 DCAF13 UBE2H RNASE1 ALDH3A2 GUCY2F MMADHC PPIL4 MAU2 SDHC APIP LY86 SMARCD1
CLTRN MTARC1 NOL4L MAP4K1 CLDN19 CBX7 ZNF644 CRIP3 MAF1 SLC66A2 SUZ12 SH3RF2 VCF1 SMAP1 RPL22 COMMD3 LRP6 RSF1 SLC26A11 C2CD4C FKBP1A MLYCD ARHGEF5 KBTBD7 EXT2
NME7 ZC3H10 TRIM6 CTSA INHA ARMCX3 IQCC CTSC SACK1C MFAP5 TEX38 ACAD10 FAM20B SPRED1 GEMIN6 TTC23L TOGARAM2 FOXP4 ACAD8 MIS12 SUSD1 CCNJ SYS1 LEMD2 TRIM55
PTPRN2 TRIM17 NAGPA MATN4 DOLPP1 SH3D19 MACROH2A1 PRKRIP1 PPP6R1 SOX18 BBS9 MTA1 SYDE2 AWAT2 GAPVD1 MATCAP1 EPB41L2 KRT5 EFHB KRT82 NPEPPS SH3BP2 RAC1 MYL6B CYBB
SULF2 PLPP5 PSMD14 BTBD6 SPAM1 KCND3 SMAD3 LRP1 TAGAP AP3M2 GRIN2C CMKLR2 TRAM1 MCRIP1 ST6GAL2 MAPK4 AGXT RAD9B CHD3 CASR SPMAP1 H2BC17 PXDN TMEM247 PRR15
MB21D2 MFGE8 NUDT16L1 ADIPOQ CABP5 SPATS2 RRP7A MEGF6 NUDC LRRC38 BPIFB4 GCA ING2 CPXM2 HAUS5 MRPS16 CDC42SE1 IVNS1ABP KDM3A OIT3 CALHM2 GPX8 ITPRIPL2 PKM DHRS7B
CREG1 PRR12 CNOT6L RDH5 R3HDM2 TAFA3 NUDT3 PPP4R4 UBP1 LPO LBH FLCN ARFGAP1 USP4 ARMCX2 PTPDC1 ATP6V0D1 TMEM132A PCDHGB3 CTSF PARP12 TM4SF5 CXCL12 SUN1 TNFRSF17
AMMECR1L TACC3 FAM220A PLCL2 PIANP FAM180A WIPF1 HNRNPK SOX9 SERPINA1 LNX2 EPHA5 TP53RK ST18 TMEM245 FUCA1 BRK1 B3GAT1 LAMC2 HCFC2 DEPDC1B GNL2 TM9SF3 FBLIM1 PDZRN4
SACK1G MMP10 DHX32 DSN1 TRPT1 DGKZ SLC25A19 PMM2 SRRT MFAP3 MAPK7 MCUR1 AMZ2 REL CORO1B PYGO1 PRF1 CGAS RNF141 TUBGCP5 STAT6 APBA3 ASPH TBC1D8 HNRNPLL
TAOK1 LTAP1 RIN1 ALKBH4 CHAC2 CDCA3 EFCAB5 APOH SLC38A5 CFAP97 ATP6V1F DNAJC4 INTS4 NUCKS1 GRK6 ZFPM2 SSC5D SNX30 TBCK MCMDC2 RHOT2 ATF7IP2 NUP214 OLFML3 CPOX
ARFGAP3 VPS26A SAYSD1 CD69 MAT2B GABRA1 MIF4GD UNKL PCDHGA6 CHRAC1 ELFN2 MTMR1 SPCS1 REEP2 MED27 CES3 EDN2 OR9Q1 WNT3A KLF15 OR4D6 DNAJC5B CEP112 CHPF2 C15orf40
RPS3 SFI1 CCDC125 GLB1L2 CHAF1A ALCAM MALSU1 ETF1 RCBTB1 SAXO5 CD63 CDC23 FBXL14 EBP METTL16 ZNF717 POLDIP3 PCNX1 TSNAX LPXN RHPN1 KCNC1 IGFBP4 UBL7 LACTB2
TCP11L2 SLC35G6 PDE4DIP CENPM AEBP1 ERLEC1 GLT6D1 AHR UBN1 RIC1 CNNM1 COQ8A H4C16 UGGT2 PLA2G4F NDEL1 LOXL3 LHPP NONO EXOC3 USP2 GAMT ANK3 NAB1 TRIM44
BLK SNRNP70 TRIM7 ZNF236 IL1RAP NINL ZBTB43 SH2B1 CPS1 FAM110A UBE2I APOB NAGLU EDC4 SLC25A23 ZNF14 CLP1 DNAJC10 RBM12B WHR1 ZDHHC14 ARCN1 THYN1 EHHADH TCOF1
RNFT1 MTFR1L ATF7IP API5 CDK2AP2 TMEM167B PANK1 MXD4 RASSF10 GAS7 TDRD5 ODAM ZNF169 ARG2 HAAO UBE2D3 KRIT1 TTC5 LRRC3B GSK3B ALAS1 SIMC1 PPA2 PPP6R2 SLC25A42
ANKRD40 ENOX1 MGAT4C WDR26 TMC5 KCTD12 LYPD5 RAP2A AKAP1 PM20D1 EEF1G CNOT7 MYO5C KLF2 SETD3 STAMBP ZNF280D ZNF250 TNFSF4 RPE KCNIP3 METTL9 SPATA2 EBI3 SENP6
ZNF606 LOC100506944 VMAC GTF2A1 CEMIP ATP5PD PDZD11 DVL1 CILK1 ARID4A KMT5B SLC1A5 CKAP5 COCH ATAD1 SNRNP200 VPS45 TAB3 CDK17 RPL13 AEBP2 TMEM222 ALG8 PHF5A DARS2
OR4K2 LDB2 NREP CDK12 ZNF436 GATD1 DDX41 PRP4K LOC100129520 AGFG1 VAMP7 CCDC89 BMP8A COTL1 TSACC C1QTNF7 RNF180 GRK4 SNAI1 SCYL2 F3 GBP4 CCNG2 MAST3 DYNLRB2
ZEB1 OSBPL2 MRPS31 PIK3IP1 BRIP1 HSF1 GFOD1 PEX7 LRRC1 GAST MDFI GATA5 TMEM108 TEX13A SNX2 FRY CFAP44 BCL7A WDR36 INO80 BTNL2 SLC27A3 CNOT10 CA5A TRIM42
POLR2D MYNN EXOSC10 RBPMS ZNF551 RPRM BAIAP2 BORCS7 CNKSR3 KRT8 NIPAL2 IQUB SDS STXBP4 FGA NME6 ADAMTSL1 ELAPOR1 VPS9D1 LARGE2 COBLL1 FOXO3 ABCA8 MADD ASGR2
HSBP1 BOD1 EMC3 TMCO6 PDX1 SLC75A1 SETD2 ZYG11A RBM45 ZNF287 MRPS34 LRRC24 UBR3 POFUT3 TMEM119 UBE2T HGFAC EMX2 PLEKHA4 UPB1 PEX3 EIF4E3 DDX24 PSMB4 RAPGEF5
DMAC1 NOP2 CDK5R2 EPHA10 TAF3 SMAP2 MTIF2 RSPH14 MRPL16 FGD5 LPL FMO1 RASL11A RARG KDM5B PCCA CIRBP RFX1 CLIC1 RGS7BP OAF SYBU CXXC4 MED29 SPECC1
CLDN17 ZHX2 BZW1 SLC35E1 WDR37 OVGP1 HACL2 COMMD7 RNASE11 MCCC2 FANCC PCED1B VSIG4 TMEM106B CTDSPL2 PTK2 CCN5 TMEFF2 FGF7 CD9 ISCA1 RIPK3 EIF2B1 RELCH UQCC2
ATP6V1G2 EPS8L2 GRK1 FERMT2 CD300E RBM10 MRPL43 YPEL2 TFCP2L1 RAB5A SLC39A10 SERPINB4 NDUFAF4
